Relations of Homo sapiens CCSER2 in MSigDB transcription factor motif sets, through Pathway Commons

CCSER2 has its expression controlled by BPTF; ESR1; ESRRA; FOXA1; GATA1; GFI1; LEF1; LMO2; TEAD1; YY1; ZNF384.